# pre-snoRNP complex

Organism: Drosophila melanogaster
Source: Gene Ontology annotations
Aspect: cellular component
Evidence codes: IBA biological aspect of ancestor

A ribonucleoprotein complex that contains a precursor small nucleolar RNA (pre-snoRNA) and associated proteins, and forms during small nucleolar ribonucleoprotein complex (snoRNP) assembly. Pre-snoRNP complexes may contain proteins not found in the corresponding mature snoRNP complexes.

Genes annotated directly (2):
- CG8204 (uncharacterized protein): part of, IBA
- CG1463 (uncharacterized protein): part of, IBA

Identifier: GO:0070761
Synonyms: pre-small nucleolar ribonucleoprotein complex
Parent terms: is a ribonucleoprotein complex
